Disease: Polybrominated biphenyl measurement
Species: Homo sapiens
Database: DisGeNET, all sources
UMLS: C1266708
Class: Laboratory Procedure

Score 0.1 to 0.3 (12):
ZFHX3, CREBL2, CYP2B6, MICB, PTPRM, TACC1, DLGAP1, TBC1D5, TRIM5, ADAMTSL1, LOXHD1, LCLAT1
